H3K4me1_Brain Germinal Matrix
Homo sapiens, Harmonizome dataset Roadmap Epigenomics Histone Modification Site Profiles

Set type: histone modification site profile
Association: gene-histone modification site profile associations by modification of histone near gene in cell or tissue
Measurement: histone DNA-binding by ChIP-seq

Genes (1809):
AASDH, ABCC8, ABHD13, ABITRAM, ABLIM2, ABT1, ACACA, ACAD11, ACAD8, ACADS, ACAP2, ACAP3, ACE, ACSF2, ADAM11, ADAM30, ADAM8, ADAMTS12, ADAMTS20, ADAMTS3, ADAMTS7, ADAMTS9-AS2, ADARB1, ADCK5, ADCY5,
ADCYAP1R1, ADGRG6, ADGRV1, ADI1, ADK, ADPGK, ADRA2A, ADRA2B, ADRA2C, AFAP1L1, AFF1, AFG2B, AFG3L1P, AFMID, AGBL2, AGBL5, AGER, AGL, AGPS, AHCY, AJAP1, AK7, AK9, ALDH1A2, ALDH1L1,
ALDH3A2, ALDH5A1, ALG12, ALG8, ALKAL1, ALKAL2, ALOX5, AMBRA1, ANAPC13, ANK3, ANKRD13A, ANKRD18DP, ANKRD26, ANKRD27, ANKRD28, ANKRD34C, ANKRD39, ANKRD45, ANKRD53, ANKRD55, ANKRD65, ANKS1A, ANXA4, AP1S1, AP3B2,
AP3M1, AP5S1, AP5Z1, APBB2, APBB3, APH1A, APOBEC3C, APTX, AQP3, ARAP1, ARFGAP1, ARFGEF3, ARFIP2, ARFRP1, ARHGAP26, ARHGAP32, ARHGEF37, ARID5B, ARIH2, ARIH2OS, ARL16, ARL6IP1, ARMC9, ARPIN, ARPIN-AP3S2,
ARRDC1, ARSA, ARSB, ARSJ, ASB1, ASB7, ASB9P1, ASCL2, ASH2L, ATAD3A, ATAD3B, ATF1, ATG10, ATG16L2, ATP11A, ATP2A1, ATP5MC1, ATPAF2, ATPSCKMT, AUNIP, AVPR1B, AXL, B3GALT5-AS1, B3GALT6, B3GLCT,
B3GNT1, B3GNT5, BABAM1, BACC1, BATF3, BBOX1, BCAM, BCAR3, BCAS3, BCAT1, BCKDHA, BCKDK, BCL2L12, BCL3, BCL7B, BCO2, BCRP3, BEST1, BHMT, BICDL1, BIK, BIVM, BKGD, BMI1, BMP6,
BNC1, BNC2, BORA, BPGM, BRCA2, BRD3OS, BTBD2, BTBD9, BTD, BYSL, C10orf95, C11orf68, C12orf60, C18orf32, C19orf44, C19orf47, C1orf159, C1orf220, C1RL, C22orf15, C2CD4B, C4orf33, C4orf36, C5orf22, C5orf34,
C5orf52, C7orf57, C8orf33, C8orf34, C9orf153, CA11, CA4, CAB39L, CABLES2, CACNA1A, CACNA1D, CACNA2D3, CACNB1, CACNB4, CACNG2, CACNG3, CADPS2, CAGE1, CALB1, CALCA, CALCR, CALR3, CAMK2B, CAP2, CARTPT,
CASP2, CBR3, CBX5, CC2D2B, CCBE1, CCDC121, CCDC124, CCDC134, CCDC137, CCDC140, CCDC142, CCDC180, CCDC39, CCKBR, CCN3, CCND1, CCNQ, CCP110, CCSER1, CCT5, CCZ1B, CD1D, CD274, CD34, CD38,
CDC123, CDC26, CDCA3, CDH1, CDH13, CDH18, CDHR1, CDK5RAP2, CDK5RAP3, CDKN2A, CDKN2B-AS1, CDKN2D, CDR2L, CEBPA, CEMIP, CENPBD1P, CENPH, CENPL, CEP126, CEP15, CEP63, CEP72, CEP76, CERCAM, CERS2,
CFAP144, CFAP263, CFAP276, CFAP36, CFAP43, CFAP46, CFAP58, CFAP68, CFTR, CGN, CGNL1, CHAD, CHCHD4, CHD4, CHKB, CHKB-CPT1B, CHLSN, CHRD, CHRM4, CHRNA4, CHSY3, CHTF18, CIBAR1, CIBAR1-DT, CIDEA,
CIDECP1, CIMIP2C, CIT, CLASP2, CLCN5, CLDN1, CLDN3, CLSTN2, CMKLR2, CMPK2, CMTM4, CMTM8, CMYA5, CNOT11, CNPPD1, CNPY2, CNTD1, CNTN1, CNTN5, CNTNAP2, COA3, COA4, COA7, COBLL1, COL14A1,
COL15A1, COL18A1, COL21A1, COL24A1, COL25A1, COL4A1, COL4A2, COL5A2, COMMD4, COPZ2, COQ6, COX15, COX5B, COX6B2, CPEB1, CPNE4, CPNE8, CPNE9, CPSF4L, CPT1A, CPVL, CR1L, CR2, CRACDL, CREG2,
CRIP3, CRIPT, CROT, CRYGN, CRYL1, CRYM, CSNK1G2, CSTB, CTNNBIP1, CTSC, CTSH, CTTN, CTXN3, CUX2, CXCL3, CYB5R1, CYP1A1, CYP26C1, CYP4F11, CYP4F12, CYP4F24P, CYP4V2, CYP4X1, CYRIA, DAB2IP,
DAPL1, DARS2, DBF4, DBNL, DBX1, DBX2, DCBLD1, DCT, DCTN5, DCUN1D3, DDHD2, DDIT4L, DDX11, DDX27, DDX28, DDX31, DDX54, DDX56, DEDD2, DENND10, DENND10P1, DENND6B, DEPTOR, DGAT2, DGCR5,
DGKA, DHDH, DHRS4, DHX57, DIAPH3, DIP2A, DIS3, DKK1, DLGAP5, DLL1, DLX3, DMAC2L, DMTN, DNAAF10, DNAAF3, DNAJB14, DNAJC21, DNAJC3, DNAJC4, DNMT3B, DOC2A, DOCK5, DOCK8, DOLK, DOLPP1,
DONSON, DPCD, DPH1, DPH3, DPY30, DPYSL2, DRAP1, DRC5, DRD1, DRD2, DROSHA, DSN1, DTWD2, DTX3L, DTYMK, DUSP14, DUSP19, DYDC2, DYSF, DZANK1, ECI2, ECRG4, EDEM2, EDN1, EEA1,
EEF1AKMT3, EEF1D, EFCAB12, EFCAB7, EFCC1, EFNA1, EFNA4, EGFLAM, EGR3, EID2, EIF2B1, EIF2B3, ELAVL4, ELOVL7, ELP1, ELP4, EMC1, EMILIN2, EML3, EMX2OS, ENO4, ENPP4, ENTPD3, ENTPD7, ENTR1,
EP400P1, EPAS1, EPB41, EPB41L4A, EPHA10, EPHA6, EPHX2, EPM2AIP1, ERBB2, ERBB3, ERCC8, ERI2, ERICH5, ERICH6B, ERO1B, ERV3-1, ERVMER34-1, ESF1, ESRP1, ESYT3, ETF1, ETNPPL, ETV7, EXOC3L4, EXOSC5,
EXOSC8, FA2H, FABP7, FAH, FAM110C, FAM110D, FAM131C, FAM156A, FAM201A, FAM216A, FAM43A, FAM47E-STBD1, FAM76B, FAM81A, FAM86DP, FAM86FP, FANCD2, FANCE, FAP, FASTKD3, FAT4, FBF1, FBLIM1, FBLN2, FBLN5,
FBN2, FBXO3, FBXO30, FCHSD1, FCN3, FDPS, FDX2, FDXR, FEN1, FERD3L, FEZ2, FGF1, FGF10, FGF22, FGF5, FGF8, FGFR1OP2, FHIP1A, FHIT, FHL2, FIG4, FIRRM, FKBP15, FKBP3, FLII,
FLJ33534, FLJ36777, FLJ40194, FLJ43879, FLJ45079, FLOT2, FLT1, FLT4, FLYWCH2, FN1, FOLR1, FOS, FOXC2, FOXD2, FOXH1, FOXI2, FOXL2, FOXL2NB, FOXO1, FOXP1, FOXP2, FRAS1, FREM2, FRS3, FRZB,
FSTL4, FTH1, FTO, FTSJ1, FUCA2, FXN, FXYD1, G0S2, GAA, GAB2, GABPA, GABRA2, GABRA5, GABRG3, GADD45G, GADL1, GALNS, GALNT11, GALNT17, GALNTL6, GAN, GAPDH, GARNL3, GARS1, GAS2,
GAS7, GBF1, GBX1, GCDH, GCH1, GDAP2, GFRA3, GFUS, GGN, GGT1, GGT7, GHR, GID4, GJB2, GJD2, GLB1L2, GLB1L3, GLI2, GLI4, GLIS3, GLP1R, GLRA1, GLYATL1, GNA14, GNAS-AS1,
GNG12, GNMT, GOLGA7, GOPC, GPALPP1, GPAT3, GPC5, GPD2, GPN1, GPR12, GPR139, GPR150, GPR155, GPR160, GPR176, GPR21, GPR25, GPR68, GPR75, GPR75-ASB3, GPR83, GPR88, GPRC5C, GRAMD2A, GREB1L,
GREM1, GREM2, GRIA2, GRIN2D, GRIN3A, GRK4, GRM8, GSE1, GSX1, GTF2H3, GTF3C4, GTPBP4, GYS1, H1-3, H2AC17, H3C8, H4C12, H4C16, H4C3, H4C8, HAAO, HACL1, HAPLN1, HARS1, HARS2,
HAS2-AS1, HAS3, HAUS2, HCFC1R1, HCG11, HCG25, HEATR6, HECA, HECW2, HERPUD2, HES1, HES6, HFE, HGF, HGS, HIVEP2, HLF, HMGN4, HMX3, HOATZ, HOOK3, HOPX, HOXA13, HOXA4, HOXB13,
HOXB2, HOXD1, HOXD13, HOXD9, HPCA, HPCAL4, HPGD, HPS4, HRH3, HS3ST3A1, HS3ST3B1, HS6ST3, HSD17B14, HSD17B2, HSF1, HSF2BP, HSPB2, HSPB2-C11orf52, HTR1E, HTR6, HTRA1, HYKK, ICOSLG, IDH3G, IER2,
IFIT1, IFT122, IFT22, IFT38, IFT88, IGFBP3, IGFBP6, IGFBP7, IGHMBP2, IKBIP, IKZF2, IL11RA, IL12A, IL15, IL17D, IL17RA, IL17RC, IMMP1L, INAFM1, INPP4B, INPP5B, INPP5F, INSYN2A, INTS1, INTS11,
INTS13, IQCE, IRAK1, ISOC2, ITGA11, ITGA3, ITGA5, ITGA8, ITGB3, ITIH5, ITPKA, ITPR1, ITPR3, ITPRIPL1, JAM3, JHY, JMJD7, JMJD7-PLA2G4B, JMJD8, JPH1, KANK1, KANSL3, KATNAL1, KCNA1, KCNAB3,
KCNB1, KCNC3, KCNH1, KCNIP4, KCNJ2, KCNJ8, KCNK13, KCNK3, KCNN2, KCNQ1OT1, KCNQ5, KCNRG, KCTD12, KDR, KIAA0040, KIAA1217, KIF19, KIF25, KIF26B, KIRREL2, KLF4, KLHDC9, KLHL28, KLHL35, KLRG2,
KNL1, KRT10-AS1, KRTAP15-1, KRTCAP2, KY, L2HGDH, LAMA3, LAMB2, LAMTOR4, LAPTM4B, LBX2, LDLRAP1, LEO1, LETM2, LGALS8-AS1, LGI2, LGR5, LHX9, LIG4, LIMD2, LIN28A, LIN52, LIN7B, LINC00092, LINC00115,
LINC00473, LINC00488, LINC00523, LINC00526, LINC00862, LINC01550, LINC01558, LINC02716, LINC03033, LINS1, LIX1L, LMCD1, LMTK1, LMX1B, LNP1, LOC100130691, LOC100130992, LOC100131655, LOC100268168, LOC100287846, LOC100288974, LOC100289650, LOC100379224, LOC100499489, LOC100505622,
LOC100505835, LOC100506083, LOC100506178, LOC100507557, LOC150776, LOC284080, LOC286189, LOC339874, LOC392232, LOC400927, LOC440461, LOC440896, LOC644554, LOC647323, LOC648987, LOC728323, LOC728392, LOC81691, LOC90834, LOXL1, LOXL2, LOXL4, LPL, LPP, LPP-AS2,
LRFN4, LRP10, LRP2, LRR1, LRRC10B, LRRC32, LRRC57, LRRC8A, LRRC8C, LRRFIP2, LRRK1, LTB4R2, LVRN, LYN, LYRM1, LYRM4, LYSET, LYST, LZIC, LZTR1, MAB21L2, MAGI2, MAK16, MAL, MALT1,
MAN1A2, MAN2A2, MAP1LC3C, MAP3K11, MAP3K5, MAP6D1, MAP7D1, MAPK8IP1, MAPK9, MARCHF1, MARK1, MATK, MAU2, MBD4, MBD6, MC2R, MC4R, MCEE, MCHR2, MCM8, MCRS1, MCTP1, MDGA2, MDH2, ME2,
MED11, MED12L, MED20, MEF2B, MEOX2, MERTK, MESTIT1, METTL1, METTL14, METTL21A, METTL25, MFSD2B, MFSD8, MGC72080, MGMT, MGST2, MICAL2, MICALL2, MINAR1, MINDY1, MIR1181, MIR1253, MIR132, MIR1539, MIR212,
MIR3136, MIR3193, MIR31HG, MIR320A, MIR3663, MIR3664, MIR377, MIR4322, MIR4423, MIR4434, MIR4456, MIR4488, MIR4530, MIR4657, MIR4677, MIR4690, MIR4729, MIR4790, MIR611, MIR663B, MIR718, MIR760, MKRN2, MLH1, MLNR,
MMAA, MME, MOAP1, MORC2, MORN2, MPHOSPH10, MPI, MPPED2, MRPL1, MRPL14, MRPL21, MRPL22, MRPL28, MRPL30, MRPL34, MRPL47, MRPL48, MRPS12, MRTO4, MSC, MSH2, MSRB1, MSRB3, MST1, MT1F,
MT1H, MT1L, MTHFS, MTIF2, MTM1, MTMR11, MTMR14, MTNAP1, MTNR1A, MTRR, MTVR2, MUTYH, MVD, MXRA7, MYBBP1A, MYBL2, MYCNOS, MYL12A, MYLK-AS1, MYO3B, MYO5B, MYO5C, MYO6, MYORG, MZT1,
MZT2A, MZT2B, NAALAD2, NABP1, NALCN, NAPRT, NCAM2, NCAPD3, NCK1, NCR2, NDC80, NDST3, NDUFAF2, NDUFAF4, NDUFAF5, NDUFS8, NEAT1, NEBL, NECAB1, NECAB3, NEFL, NEGR1, NEK10, NEK7, NELFB,
NEO1, NEURL1, NEUROG2, NEXN, NFIB, NFKBIA, NFKBID, NGF, NHSL3, NIBAN2, NICN1, NID1, NIF3L1, NIFK, NIPAL1, NIPAL4, NISCH, NKX2-3, NKX2-8, NLN, NLRP14, NMNAT2, NMRK1, NMU, NOL8,
NOP14, NOP16, NOP2, NPBWR1, NPHP3, NPHP3-ACAD11, NPSR1, NPTX1, NPY1R, NPY5R, NRIP2, NRN1L, NRROS, NSUN2, NT5C1A, NT5M, NTAQ1, NTHL1, NTMT2, NUAK1, NUBP1, NUDT14, NUDT15, NUDT16, NUDT18,
NUDT5, NUDT8, NUFIP1, NUMBL, NUP188, NUP88, NUP93, NWD2, NXNL2, NXPH3, OAZ3, ODAD2, OFD1, OLIG2, ONECUT3, OPRK1, ORC1, ORC2, OSGIN1, OSTF1, OXNAD1, P2RX6P, PAAF1, PABPC1L, PABPC4L,
PACRGL, PACSIN3, PAFAH2, PAICS, PALB2, PALM2AKAP2, PALS2, PAM, PAN3-AS1, PAPSS2, PAQR5, PAQR6, PARL, PARP14, PARP9, PARVA, PAX3, PAXBP1-AS1, PCDHAC1, PCLO, PCOTH, PCP4L1, PDCD2, PDE1B, PDE2A,
PDE3A, PDE8B, PDGFC, PDHB, PDK4, PDLIM2, PDZRN4, PEAK1, PENK, PEPD, PEX11G, PEX5L, PFKFB3, PGAM1, PGAP3, PGAP6, PGCKA1, PGD, PGM3, PHC1, PHF10, PHF19, PHLDA3, PHOSPHO1, PHOX2B,
PI4KA, PIBF1, PID1, PIGQ, PIGY, PIK3AP1, PIK3CD, PITX1, PLAGL1, PLCE1, PLCXD1, PLD1, PLD3, PLEKHA8, PLEKHD1, PLEKHF1, PLGRKT, PLIN2, PLIN5, PLOD3, PLPPR4, PLPPR5, PMS2, PNMA2, POGLUT2,
POLDIP2, POLE, POLE4, POLH, POLL, POLR2A, POLR3D, POLR3F, POMK, POMT1, POP1, POT1, POU2F2, PPARG, PPAT, PPP1CA, PPP1R1A, PPP1R3G, PPP2R3B, PPP2R3C, PPP4R4, PPWD1, PRCP, PRDM11, PREX2,
PRKAB2, PRKAG1, PRKCB, PRKCG, PRKCH, PRKCQ, PROK2, PRPF38A, PRPF4, PRPF40B, PRPH, PRPSAP1, PRR16, PRR29, PRR5, PRRC1, PRRG4, PRRT4, PRRX1, PRSS3, PRUNE1, PRUNE2, PSAT1, PSMC5, PSMD7,
PSME3IP1, PSMG3, PSTPIP2, PTCD2, PTCH2, PTCHD4, PTENP1, PTGDR, PTGER1, PTGER2, PTGER4, PTGR2, PTH2R, PTK7, PTN, PTPMT1, PTPN3, PTPN5, PTPRCAP, PTPRM, PTTG1, PUS10, PUSL1, PVALEF, PXMP2,
QARS, QDPR, QRFPR, QSOX1, RAB20, RAB27B, RAB29, RAB2B, RAB36, RAB38, RAB40B, RAB4B, RAB4B-EGLN2, RAD51, RAD54L, RAD9A, RALYL, RAMAC, RANGAP1, RAP1GDS1, RAPGEFL1, RARRES1, RASGRF1, RASGRP1, RASIP1,
RASL12, RASSF3, RBM24, RBM45, RBMS1, RBPMS2, RCE1, RCHY1, RDM1, REEP2, REEP3, RELL1, RET, RFX2, RFX6, RFXANK, RGMA, RGR, RGS6, RGS9BP, RHOBTB1, RHOT2, RIC3, RIDA, RIMS2,
RIOK1, RIPK2, RITA1, RNF123, RNF144B, RNF152, RNF157, RNF170, RNF208, RNF25, ROBO3, ROGDI, ROPN1L, RPAIN, RPGRIP1L, RPL22L1, RPL23A, RPL26L1, RPL4, RPL7A, RPL7L1, RPS6, RPS6KA2, RPUSD1, RRP12,
RRP1B, RRP7A, RRP7BP, RRP9, RSAD1, RSPH1, RSPO1, RSPRY1, RTL8B, RTN4RL2, RUNX1, RUSC1-AS1, RUSC2, RWDD2A, SALL2, SAMD12, SARS2, SASS6, SCARF2, SCGB3A1, SCIN, SCLT1, SCLY, SCPEP1, SCRG1,
SCUBE2, SCYL1, SDF4, SDHAF4, SEC11A, SEC61A1, SEC61G, SELENOP, SEMA4A, SENP2, SEPTIN2, SEPTIN7, SEPTIN9, SERF2, SERHL2, SERP2, SERPINB8, SERPINE1, SERTAD1, SERTM1, SETD3, SETDB2, SGCA, SGCD, SGK1,
SGMS2, SGPP1, SGPP2, SH2B1, SH3GL3, SH3PXD2A, SHANK3, SHC4, SHD, SHISA3, SHISA9, SHISAL2B, SIDT2, SIRT6, SIVA1, SIX6, SKIC8, SLC12A8, SLC16A1, SLC16A6, SLC1A2, SLC22A3, SLC22A4, SLC22A6, SLC25A20,
SLC25A23, SLC25A35, SLC25A39, SLC25A40, SLC26A2, SLC26A5, SLC27A2, SLC27A6, SLC29A2, SLC2A4, SLC2A4RG, SLC2A5, SLC2A6, SLC30A6, SLC31A1, SLC33A2, SLC34A2, SLC35D3, SLC35F2, SLC35G1, SLC36A4, SLC38A8, SLC47A1, SLC49A4, SLC4A11,
SLC6A20, SLC75A1, SLC7A6, SLC8B1, SLC9A2, SLC9A8, SLCO2A1, SLCO4A1, SLEAR, SLFN11, SLFN12L, SLIT2, SLIT3, SMAD2, SMAGP, SMC2, SMC5, SMG5, SMG6, SMOC2, SMPD1, SMYD2, SMYD3, SNAI3, SNAP29,
SNCG, SNHG15, SNHG28, SNIP1, SNORA24, SNORA3B, SNORA44, SNORA51, SNORA6, SNORA68, SNORA70C, SNORA71E, SNORA80B, SNORD42B, SNORD45B, SNORD46, SNORD48, SNORD59A, SNORD60, SNORD68, SNORD7, SNORD87, SNORD88A, SNX10, SNX17,
SNX8, SOCS4, SORBS2, SOX10, SPAG7, SPATA32, SPC24, SPCS1, SPECC1, SPG7, SPHK1, SPOCK1, SPP1, SPR, SPTSSA, SPTSSB, SQOR, SRBD1, SRD5A1, SRFBP1, SRP72, SRPK3, SRRD, SSH3, SSR4,
SSRP1, SST, ST20-AS1, ST20-MTHFS, ST6GALNAC2, ST7-AS1, STAMBPL1, STARD4, STARD5, STBD1, STEAP2, STK11IP, STK17A, STK32B, STK36, STMN3, STMN4, STX4, STX8, STXBP6, STYXL1, SUFU, SUGP1, SUOX, SURF1,
SUSD4, SUV39H1, SVIL, SWT1, SYBU, SYDE1, SYDE2, SYK, SYNDIG1L, SYNGR4, SYNJ1, SYS1-DBNDD2, SYT12, SYT13, SYTL2, SYVN1, TACR3, TADA2A, TAF13, TAF1D, TAF2, TAF4B, TANC1, TANGO6, TASOR2,
TBC1D1, TBC1D19, TBC1D22B, TBC1D5, TBC1D8, TBKBP1, TBP, TBX21, TBXA2R, TCERG1L, TCF15, TCF24, TCF25, TCN2, TDRD5, TEAD4, TECTA, TEDC2, TEKT1, TENT5C, TESC, TET3, TEX30, TFAP4, TFCP2L1,
TFIP11, TFPT, TGFB1, TGFBR2, TGIF2-RAB5IF, TGS1, THAP6, THAP8, THBD, THYN1, TIGD5, TIGD6, TIMCC, TIMM17A, TIMP4, TK1, TLE4, TLL2, TLR2, TLR5, TM4SF5, TM9SF2, TMC5, TMEM106A, TMEM106C,
TMEM120A, TMEM138, TMEM143, TMEM154, TMEM160, TMEM168, TMEM171, TMEM18, TMEM185B, TMEM200C, TMEM220, TMEM229A, TMEM240, TMEM252, TMEM255B, TMEM258, TMEM267, TMEM37, TMEM38B, TMEM43, TMEM45A, TMEM50B, TMEM68, TMEM79, TMIE,
TMPRSS5, TNFAIP3, TNFRSF10A, TNFRSF10A-DT, TNFRSF10B, TOGARAM1, TOMM70, TOX4, TP53, TP53TG1, TPCN1, TPD52L1, TRAF1, TRAF3, TRAPPC12, TRAPPC2, TRAPPC2B, TRHDE, TRIM17, TRIM25, TRIM47, TRIM56, TRIM62, TRIM71, TRIP10,
TRMT13, TRMT1L, TRMT6, TRPC3, TRPC4, TRPC6, TSACC, TSC2, TSEN15, TSPAN12, TSPAN9, TSR1, TTC19, TTC39C, TTC7A, TTC8, TTC9B, TTLL13, TTLL6, TUBA4A, TUBA8, TUFM, TUSC2, TWIST1, TWIST2,
TWNK, TXNDC9, UACA, UBALD1, UBE2B, UBFD1, UBL4A, UBL7, UBLCP1, UCK1, UCN, UCP1, ULBP1, UNC119, UNC13C, UNKL, UQCRQ, USF3, USP36, USP40, USP43, VAMP5, VAT1L, VENTX, VGLL3,
VMA12, VPS11, VPS26B, VPS28, VRK3, VSIG10, VWA5A, VWA5B2, VWA8, VWCE, WARS2, WBP11, WDHD1, WDR3, WDR4, WDR5B, WDR7, WDR86, WFDC2, WIZ, WNT3, WNT9A, WSCD2, WTIP, XPO5,
XRN2, YBX2, YME1L1, YPEL2, ZBTB4, ZBTB7C, ZBTB8B, ZC3H12A, ZC3H6, ZDHHC12, ZDHHC5, ZDHHC6, ZFAND2B, ZFAT, ZFHX4, ZFP3, ZFP30, ZFP41, ZIC2, ZMYM1, ZNF141, ZNF165, ZNF18, ZNF214, ZNF225,
ZNF230, ZNF251, ZNF26, ZNF260, ZNF28, ZNF295-AS1, ZNF319, ZNF32, ZNF321P, ZNF331, ZNF341, ZNF365, ZNF382, ZNF408, ZNF442, ZNF444, ZNF446, ZNF461, ZNF470, ZNF473, ZNF485, ZNF491, ZNF501, ZNF503-AS1, ZNF510,
ZNF527, ZNF529, ZNF544, ZNF547, ZNF565, ZNF570, ZNF583, ZNF594, ZNF600, ZNF605, ZNF614, ZNF626, ZNF674, ZNF684, ZNF700, ZNF702P, ZNF778, ZNF782, ZNF783, ZNF786, ZNF793, ZNF804A, ZNF808, ZNF816, ZNF816-ZNF321P,
ZNF846, ZNF850, ZNF879, ZNHIT1, ZSCAN20, ZSCAN22, ZSWIM1, ZSWIM4, ZWILCH
